Triceps Weakness
Homo sapiens, Harmonizome dataset DisGeNET Gene-Phenotype Associations

Link: https://www.disgenet.org/browser/0/1/0/C2230441
Set type: phenotype
Association: gene-phenotype associations curated from genetic association studies
Measurement: genetic association by data aggregation from genome-wide association and other genetic association studies

Genes (18):
ADSS1, AGRN, AK9, CHRNA1, CHRNB1, CHRND, CHRNE, COL13A1, DOK7, DYSF, FBXO38, LRP4, MFN2, MUSK, MYH7, POMT1, RAPSN, SCN4A
